ectodermal dysplasia 1
Rattus norvegicus, Rat Genome Database disease ontology annotations

A hypohidrotic ectodermal dysplasia that has material basis in X-linked recessive mutation in EDA on chromosome Xq13.1.

Identifier: DOID:0111664
Synonyms: anhidrotic ectodermal dysplasia 1; anhydrotic ectodermal dysplasia 1; Christ Siemens Touraine syndrome; CST syndrome; CST syndromes; ECTD1
Parent terms: is a X-linked recessive disease; is a hypohidrotic ectodermal dysplasia
Evidence codes: ISO sequence orthology; ISS sequence or structural similarity

Genes annotated directly (2):
- Mvk (mevalonate kinase): ISO from ClinVar PMID:25741868
- Eda (ectodysplasin-A): ISO from CTD; ISO from OMIM; ISO from ClinVar PMID:10469321; 2 more
